Organism: Mus musculus
Source: Mouse Genome Informatics, Mammalian Phenotype annotations of single-gene genotypes

Genes whose perturbation gives this phenotype (5):
- Col1a1 (collagen, type I, alpha 1): Col1a1<tm1Jae>/Col1a1<tm1Jae> PMID:11032854; Col1a1<Aga2>/Col1a1<+> PMID:18248096
- Eif2ak3 (eukaryotic translation initiation factor 2 alpha kinase 3): Eif2ak3<tm1Drc>/Eif2ak3<tm1Drc> PMID:11997520
- Pth (parathyroid hormone): Pth<tm1Dgo>/Pth<tm1Dgo> PMID:11994406
- Pthlh (parathyroid hormone-like peptide): Pthlh<tm1Hmk>/Pthlh<tm1Hmk> PMID:11994406
- Suco (SUN domain containing ossification factor): Suco<Gt(KST050)Byg>/Suco<Gt(KST050)Byg> PMID:20440000

Further genes annotated to more specific terms (1):
- Csf1 (colony stimulating factor 1 (macrophage))

Phenotype: increased osteoblast apoptosis
increase in the number of osteoblasts undergoing programmed cell death
Identifier: MP:0030441
Parent terms: is a increased apoptosis; is a abnormal osteoblast apoptosis
Child terms with annotated genes: increased osteocyte apoptosis (4)
